Organism: Homo sapiens
Source: Harmonizome dataset GeneSigDB Published Gene Signatures
Set type: PubMedID
Association: gene-PubMedID associations by PubMedID of publication reporting gene signature
Measurement: association by data aggregation

Genes (60):
ABCC3, ABCC4, ADCY1, AKR1B10, ARAP2, ATP2B4, BATF, BCL2, CCN2, CDH18, CEP170P1, CLDN1, COTL1, CXCR4, CYP1A1, DAB2, EGR1, EHF, ELF5, EMP1, FHL2, FILIP1L, GAL, GOSR2, GPER1,
GPRC5A, GULP1, IFT74, IGFBP5, KAT6B, LAD1, LDLRAD4, LMCD1, LRRK1, MACF1, MALL, MGLL, MTSS1, MYRIP, PHLDA1, PPP1R3C, QKI, RAB26, RUNDC3B, SEMA3D, SGK3, SHH, SLC39A8, SLC7A11, SLC7A5,
SMAGP, ST6GALNAC5, STON1, SULF1, SYT1, TAGLN, TGFBI, TNFRSF12A, TNFRSF21, TRGC2

Gene list: 18631401-Table3
Study: PMID:18631401
Link: http://genesigdb.org/genesigdb/signaturedetail.jsp?signatureId=18631401-Table3
